microRNA set: GO0035335 peptidyl tyrosine dephosphorylation
Species: Mus musculus
Database: miEAA, miRWalk GO mature

microRNAs (27):
mmu-let-7b-5p, mmu-miR-124-3p, mmu-miR-149-5p, mmu-miR-15a-5p, mmu-miR-17-5p, mmu-miR-181a-5p, mmu-miR-18a-5p, mmu-miR-190a-5p, mmu-miR-19b-3p, mmu-miR-205-5p, mmu-miR-20a-5p, mmu-miR-214-3p, mmu-miR-216a-5p, mmu-miR-217-5p, mmu-miR-21a-5p, mmu-miR-223-3p, mmu-miR-26a-5p, mmu-miR-30e-5p, mmu-miR-340-5p, mmu-miR-34b-5p, mmu-miR-362-5p, mmu-miR-425-5p, mmu-miR-486a-5p, mmu-miR-541-5p, mmu-miR-758-3p,
mmu-miR-7b-5p, mmu-miR-9-5p
